# HOXA10 (homeobox A10)

Organism: Homo sapiens
Source: ChEA3 tissue library, circulatory
Content: genes co-expressed with the factor in samples of this tissue

Co-expressed genes (300):
HOXA9, HOXA11, HOXA7, HOXD8, ZCCHC3, HOXB7, IGF2BP1, CCNJL, ERG, HOXA5, PROCR, SHROOM2, FAM78A, HOXA6, MEX3A, HOXD4, PRXL2A, SNCA, CLEC14A, NXN, PRICKLE1, MARCKSL1, C17orf58, CAVIN2, ALDH1A2,
FAM174B, HOXA2, FLI1, TRAF7, C1orf226, MDK, MANSC1, PURG, PRCP, SLC45A3, ECSCR, ARAP3, WSCD1, HHEX, BRD3, CYYR1, SEMA6C, C1QTNF5, ZSCAN16, CCNJ, FGD5, TSPAN18, MAP3K11, PBX2, ADAMTS7P1,
CADM4, SOX4, PIK3C2B, KLHL4, TMCC3, EPHB2, RNASE1, NINL, F11R, MDFI, EMCN, NYNRIN, THEM6, ELK3, CALCRL, INKA1, TAMALIN, KLHL13, PRICKLE4, NUDT14, SKAP2, GDPD5, SHE, MAML3, MYRIP,
FAM43A, CMIP, JAG2, TCN2, HOXA4, ANP32A, GATA3, EXOC6, DMTN, TIE1, EPHB4, WWTR1, ZNF521, TRIM5, FRAT1, ADCY4, GIPC2, NHSL2, LYL1, BEX4, SLC29A1, AGBL5, AC009336.19, SIPA1, NOS1AP,
CTBP2, FIGNL2, NR2F2, TAL1, RAB15, GIMAP1, HIP1, RGS12, PLPP4, FRAT2, TIPE1, BLMH, MAPRE2, PRRG2, DAB2IP, VWF, MTUS1, PRPSAP1, ZNF711, TLE2, ADAMTS18, WWC3, SOX18, CDH24, TCF3,
MMRN2, SLAIN1, PECAM1, BEND7, NRG1, PRR29, NPR1, JCAD, ESAM, NAXE, BFSP1, CCM2L, ZNF467, LPCAT2, ADGRG6, PLCG1, NOS3, DDB2, GATA2, PRKAR1B, LYPD6, NFATC1, TLE3, CCDC88C, MAP4K2,
REC8, GMPR, ABI3, LIMD2, HAPLN3, RFK, LDLRAD3, THSD1, RAMP2, PALMD, ZNF362, GPR146, BMX, MTA1, GBGT1, TSPAN14, ARHGEF15, ARVCF, HIP1R, SPNS2, CDH5, CASP6, VWFP1, USP51, BMP6,
RHOJ, DIPK1B, SELENON, BMF, LDB2, GPR162, TRIM47, ZNF608, CEP68, SH2B3, RAB3D, NRP2, PPM1F, EBF4, DACH1, RGL2, SMARCC2, SLC5A10, MYO5C, SHC2, UBE2R2, GDF3, LATS2, EFNA4, RPS8,
KIF26A, RPL15, TMSB4Y, FAM124B, ZNF496, TGM2, PPT2, NRARP, COL18A1, RPL10, FCGRT, EIF4BP7, NAA40, ICAM2, RP11-553P9.1, BCAM, MAP3K3, PLD2, ZBED3, TAOK2, ZDHHC14, HOMER3, RCC2, C20orf96, CD109,
XRCC1, CPNE5, GNAI2, ING4, RPS3, HOXB4, TBX1, C1orf115, RFLNB, GPR143, CTCF, ORAI2, MVB12B, EFCC1, MKNK2, APEX2, DYRK1B, VGLL4, ST13, FRMD4B, DCHS1, CPPED1, NOP53, RPS4XP22, MIF4GD,
RPS3AP43, TMEM88, PARVB, ZNF358, NARF, TMEM255B, ACE, TSPAN6, ISL1, EFNB2, CD93, TMC7, SCARF1, SOX13, GASK1B, ZNF74, BMP4, MTMR9LP, NEIL1, RALGAPA2, NUP62, SOX7, EEF1A1P24, PIR, CAND2,
CABLES1, RPL13A, OSBP2, ARRB1, AGAP3, JUP, RP11-435I10.4, MMP15, INPP5D, EEF1A1P13, CRACDL, WRNIP1, ZFTA, ZMYND8, SDHAF2, LHX6, GRAP, ANKRD13B, TSPAN15, CPLX1, HOXD3, SNN, LAP3P2, RASIP1, NONO
